# E2F7 (E2F transcription factor 7) (part 3 of 3)

Organism: Homo sapiens
Source: GTRD 20.06
Method: at least one ChIP-seq meta-cluster of the factor in the promoter, -1000 to +100 bp from the transcription start site

Bound genes, continued:
PDRG1, PDS5A, PDSS2, PDXDC1, PDXK, PDZD7, PDZD8, PEF1, PEG10, PER1, PER2, PET100, PEX11A, PEX11B, PEX12, PEX14, PEX16, PEX19, PEX5, PEX6, PFDN1, PFDN5, PFKFB3, PFKFB3-AS1, PFKFB4,
PFKM, PFN2, PFN4, PGAM1, PGAM5, PGAP1, PGAP2, PGAP4, PGAP6, PGGT1B, PGK1, PGLS, PGLS-DT, PGM2L1, PGM3, PGP, PGRMC2, PHACTR4, PHB1, PHB2, PHC2, PHF1, PHF12, PHF13, PHF14,
PHF19, PHF20, PHF21A, PHF23, PHF3, PHF5A, PHF6, PHF7, PHGDH, PHKA2, PHKG2, PHLDA1, PHLDA1-AS1, PHLDB1, PHLPP1, PHLPP2, PHOSPHO1, PHPT1, PHRF1, PHTF1, PHTF2, PHYH, PHYHD1, PHYKPL, PI4K2A,
PIAS1, PIAS3, PIAS4, PIBF1, PICALM, PIDD1, PIERCE2, PIF1, PIGB, PIGBOS1, PIGG, PIGO, PIGO-AS1, PIGP, PIGT, PIGU, PIGV, PIGW, PIK3C2B, PIK3CA, PIK3CA-DT, PIK3IP1, PIK3R3, PIK3R4, PIKFYVE,
PIM1, PIN1, PINX1, PIP4K2B, PIP4P1, PIP4P2, PIP5K1B, PIPOX, PIRAT1, PISD, PITHD1, PITPNC1, PITX1, PITX2, PIWIL1, PIWIL2, PIWIL4, PJA2, PJVK, PKD1, PKD1L2, PKIB, PKM, PKMP3, PKMYT1,
PKN2, PKNOX1, PKP2, PKP4, PLA2G15, PLA2G4C, PLA2G4E-AS1, PLA2G6, PLAC8, PLAT, PLAU, PLAUR, PLCB4, PLCD1, PLCD3, PLCE1-AS2, PLCXD1, PLD1, PLD3, PLD6, PLEC, PLEK2, PLEKHA7, PLEKHB2, PLEKHF2,
PLEKHG2, PLEKHG4, PLEKHG4B, PLEKHG6, PLEKHH1, PLEKHH3, PLEKHJ1, PLEKHM1, PLEKHM3, PLEKHO1, PLGRKT, PLIN2, PLK1, PLK3, PLOD2, PLPP3, PLPP6, PLS1, PLSCR1, PLSCR4, PLXDC1, PLXND1, PMAIP1, PMCH, PMEL,
PMF1, PMF1-BGLAP, PML, PMM1, PMPCA, PMPCB, PMS2CL, PMVK, PNKD, PNN, PNO1, PNPLA2, PNPLA3, PNPLA4, PNPLA6, PNPLA8, PNPO, PNPT1, PNRC1, PNRC1-DT, PNRC2, POC1A, POC1B-GALNT4, POC5, POFUT4,
POGLUT1, POGLUT3, POGZ, POLA1, POLA2, POLD1, POLD2, POLD3, POLD4, POLDIP2, POLDIP3, POLE, POLE2, POLE3, POLE4, POLG, POLG-DT, POLI, POLK, POLL, POLM, POLQ, POLR1B, POLR1C, POLR1E,
POLR1G, POLR1H, POLR1HASP, POLR2B, POLR2C, POLR2F-AS1, POLR2G, POLR2H, POLR2J, POLR2K, POLR2M, POLR3A, POLR3F, POLR3H, POLR3K, POM121, POMP, POP5, POR, POT1, POU2F1, POU6F1, PPA1, PPARA, PPAT,
PPCDC, PPDPF, PPFIA1, PPFIA3, PPIA, PPIB, PPIC, PPID, PPIE, PPIG, PPIL4, PPM1A, PPM1B, PPM1D, PPM1K, PPM1K-DT, PPM1N, PPME1, PPOX, PPP1CB, PPP1R10, PPP1R11, PPP1R12A, PPP1R12B, PPP1R12C,
PPP1R13L, PPP1R14B, PPP1R14B-AS1, PPP1R15B, PPP1R18, PPP1R35, PPP1R37, PPP1R3B, PPP1R3E, PPP1R7, PPP2CA, PPP2R1A, PPP2R2D, PPP2R3C, PPP2R5A, PPP2R5B, PPP2R5C, PPP3CB, PPP3CB-AS1, PPP4R2, PPP4R3A, PPP4R3B, PPP4R3B-DT, PPP5D1P, PPP6R1,
PPP6R2, PPP6R3, PPT1, PPT2, PPT2-EGFL8, PPTC7, PPWD1, PQBP1, PRAG1, PRC1, PRCC, PRCP, PRDM1, PRDM10, PRDM10-DT, PRDM11, PRDM8, PRDX1, PRDX2, PRDX4, PRECSIT, PRELID1, PREP, PREPL, PRICKLE2-AS3,
PRIM1, PRIM2, PRIMPOL, PRKACA, PRKAG2, PRKCE, PRKCH, PRKCI, PRKCSH, PRKDC, PRKG1, PRKG2-AS1, PRKRA, PRKRIP1, PRMT1, PRMT3, PRMT5, PRMT5-DT, PRNP, PROCR, PRORP, PRORSD1P, PROS1, PROSER1, PROSER3,
PRPF19, PRPF31, PRPF38A, PRPF39-DT, PRPF40A, PRPF40B, PRPS1, PRPSAP1, PRR11, PRR14, PRR3, PRR7, PRRC2B, PRRC2C, PRRT1, PRRT2, PRRT3-AS1, PRRX1, PRSS16, PRSS22, PRSS27, PRUNE1, PRXL2B, PSAT1, PSEN1,
PSENEN, PSIP1, PSKH1, PSMA1, PSMA3-AS1, PSMA5, PSMB1, PSMB3, PSMB4, PSMB6, PSMB7, PSMC2, PSMC3, PSMC3IP, PSMC6, PSMD1, PSMD12, PSMD13, PSMD3, PSMD5, PSMD6, PSMD7, PSMD7-DT, PSMD8, PSME2,
PSME2P3, PSME3IP1, PSMF1, PSMG1, PSMG2, PSMG4, PSORS1C1, PSPC1, PSRC1, PTBP1, PTCD1, PTCD2, PTCH1, PTDSS1, PTDSS2, PTEN, PTGES3, PTGES3L, PTGES3L-AARSD1, PTGS2, PTK2B, PTK6, PTK7, PTMA, PTMS,
PTN, PTOV1, PTP4A1, PTP4A2, PTPA, PTPDC1, PTPMT1, PTPN1, PTPN11, PTPN12, PTPN13, PTPN21, PTPN4, PTPN9, PTPRA, PTPRG, PTPRH, PTPRK, PTPRM, PTPRN, PTPRO, PTRHD1, PTS, PTX3, PUF60,
PUM1, PUM2, PUM3, PURA, PURB, PUS1, PWP1, PWWP2A, PWWP3A, PXMP2, PXN, PXYLP1, PYCR2, PYGB, PYGO1, PYM1, PYROXD2, QARS1, QNG1, QPCTL, QPRT, QRICH1, QSER1, QTGAL, QTMAN,
QTRT1, R3HDM1, R3HDM2, R3HDM2-DT, RAB10, RAB11A, RAB11B, RAB11B-AS1, RAB11FIP1, RAB11FIP4, RAB11FIP5, RAB13, RAB1A, RAB22A, RAB26, RAB27A, RAB28, RAB29, RAB2B, RAB30, RAB30-DT, RAB31, RAB33B, RAB3A, RAB3D,
RAB40C, RAB43, RAB4B, RAB5A, RAB5B, RAB5C, RAB5IF, RAB6A, RAB7A, RAB7B, RAB8A, RAB8B, RABEPK, RABGAP1, RABGEF1, RABGGTA, RABIF, RABL6, RAC1, RACGAP1, RACK1, RAD1, RAD18, RAD23A, RAD23B,
RAD50, RAD51, RAD51-AS1, RAD51AP2, RAD51B, RAD51C, RAD51D, RAD52, RAD54B, RAD54L, RAD9A, RAD9B, RAE1, RAET1K, RAET1L, RAF1, RAG1, RAI14, RALB, RALGAPA2, RALGDS, RALGPS1, RALY, RANBP1, RANBP10,
RANBP2, RANBP3, RANBP3-DT, RAP1GDS1, RAP2A, RAPGEF2, RAPGEF3, RAPGEF6, RARA, RARG, RARS2, RASA1, RASGRP3, RASL11A, RASL11B, RASSF1, RASSF1-AS1, RASSF6, RASSF8, RASSF8-AS1, RAVER2, RB1, RB1-DT, RBAK, RBAK-RBAKDN,
RBBP4, RBBP6, RBBP7, RBBP8, RBFA, RBFOX2, RBKS, RBL1, RBM10, RBM11P1, RBM12, RBM14, RBM14-RBM4, RBM15, RBM15B, RBM23, RBM25, RBM26, RBM26-AS1, RBM27, RBM27-POU4F3, RBM28, RBM3, RBM33, RBM33-DT,
RBM34, RBM39, RBM41, RBM42, RBM43, RBM47, RBM48, RBM4B, RBM5, RBM6, RBM7, RBM8A, RBMS1, RBPJ, RBPMS, RBSN, RC3H1, RC3H1-DT, RC3H2, RCAN1, RCBTB2, RCC1, RCCD1, RCL1, RCOR1,
RCOR3, RDH10, RDH10-AS1, RDH11, RDM1P5, RECQL, REEP3, REEP4, REG4, REL, REL-DT, RELL1, RELL2, RELN, REPIN1, REPS1, RER1, RERE, RETREG2, REV3L, REX1BD, REXO2, REXO4, REXO5, RFC1,
RFC2, RFC3, RFC4, RFC5, RFESD, RFFL, RFT1, RFTN1, RFWD3, RFX1, RFX2, RFX3, RFX5, RFX5-AS1, RFX7, RFX8, RFXANK, RGL1, RGL2, RGMB, RGMB-AS1, RGP1, RGS12, RGS16, RGS20,
RGS3, RGS5, RHBDD1, RHBDD2, RHBDD3, RHBDF1, RHBDF2, RHCE, RHEB, RHEBL1, RHOA, RHOBTB2, RHOBTB3, RHOC, RHOF, RHOQ, RHOV, RIBC1, RIBC2, RIC8A, RIC8B, RIF1, RIMKLB, RIN1, RINT1,
RIOK1, RIOK2, RIOX1, RIPK1, RIPOR3, RLF, RLIG1, RLIM, RMC1, RMDN3, RMI1, RMI2, RMND1, RMND5B, RMP64, RMRP, RN7SK, RN7SKP11, RN7SKP114, RN7SKP192, RN7SKP193, RN7SL3, RN7SL346P, RN7SL385P, RN7SL43P,
RN7SL473P, RN7SL525P, RN7SL653P, RN7SL672P, RN7SL774P, RN7SL832P, RNA5SP152, RNA5SP180, RNA5SP21, RNA5SP323, RNA5SP40, RNA5SP493, RNASE4, RNASEH1, RNASEH1-DT, RNASEH2A, RNASEH2B, RNASEH2C, RNASEK, RNASEK-C17orf49, RND2, RND3, RNF11, RNF111, RNF121,
RNF130, RNF138, RNF145, RNF150, RNF157, RNF167, RNF168, RNF181, RNF187, RNF19A, RNF2, RNF20, RNF214, RNF216, RNF216P1, RNF24, RNF26, RNF31, RNF34, RNF4, RNF40, RNF41, RNF5, RNF7, RNFT1,
RNFT1-DT, RNFT2, RNGTT, RNH1, RNPC3, RNPC3-DT, RNPS1, RNU1-19P, RNU1-8P, RNU12, RNU2-17P, RNU2-2, RNU4-1, RNU4-2, RNU4ATAC, RNU5A-1, RNU5B-1, RNU5E-6P, RNU6-1116P, RNU6-2, RNU6-293P, RNU6-560P, RNU6-564P, RNU6-7, RNU6-821P,
RNU6-899P, RNU6-9, RNU6-92P, RNU6-951P, RNU6ATAC, RNU6ATAC32P, RNU7-1, RNU7-27P, RNVU1-14, RNVU1-15, RNVU1-19, RNVU1-21, RNVU1-22, RNVU1-27, RNVU1-3, RNVU1-31, RNVU1-6, RNY3, ROCK1, ROCK2, ROMO1, ROR2, RORA-AS1, RP9P, RPA2,
RPA3, RPAP3, RPE, RPF1, RPGRIP1L, RPL10A, RPL11, RPL12, RPL13A, RPL13P5, RPL15, RPL17, RPL17-C18orf32, RPL19, RPL21, RPL21P18, RPL22, RPL23, RPL23AP79, RPL24, RPL26, RPL27, RPL27A, RPL28, RPL31,
RPL32, RPL32P3, RPL34, RPL34-DT, RPL35A, RPL35P5, RPL36AP14, RPL37, RPL38, RPL39L, RPL41, RPL7A, RPL7L1, RPL9, RPLP1P13, RPLP2, RPN1, RPN2, RPP38, RPPH1, RPRD1B, RPS10, RPS10-NUDT3, RPS11, RPS13,
RPS14, RPS15A, RPS17, RPS19, RPS19BP1, RPS20, RPS20P29, RPS20P9, RPS21, RPS24, RPS25, RPS26, RPS27, RPS27AP6, RPS29, RPS2P21, RPS2P37, RPS3, RPS3A, RPS4X, RPS4XP16, RPS5, RPS6, RPS6KA3, RPS6KA5,
RPS6KC1, RPS7, RPS9, RPSAP31, RPSAP52, RPTOR, RPUSD1, RPUSD4, RRAGA, RRAGC, RRAGC-DT, RRAS, RRAS2, RRM1, RRM2, RRP12, RRP1B, RRP36, RRP7A, RSBN1L, RSF1, RSL24D1, RSPH3, RSPRY1, RSRC2,
RSRP1, RTEL1, RTEL1-TNFRSF6B, RTF1, RTF2, RTKN, RTN2, RTN4, RTRAF, RTTN, RUBCN, RUFY1, RUFY3, RUNDC1, RUNX1T1, RUSC1, RUSC1-AS1, RUSC2, RXFP1, RXFP4, RXRB, RXYLT1-AS1, RYR3, S100A1, S100A10,
S100A11, S100A13, S100A16, S100A2, S100A3, S100A6, S100PBP, SAAL1, SAC3D1, SACK1B, SACK1E, SACM1L, SAE1, SAFB, SAFB2, SALL1, SALL2, SAMD4A, SAMD4B, SAMHD1, SAMTOR, SAP18, SAPCD1, SAPCD2, SAR1B,
SARNP, SARS2, SART1, SART3, SASH1, SASS6, SAT2, SAV1, SAXO1, SAXO2, SAXO6, SBDS, SBF2, SBF2-AS1, SBNO1, SBNO1-AS1, SBNO2, SC5D, SCAF1, SCAF11, SCAI, SCAMP4, SCAMP5, SCAND1, SCAP,
SCAPER, SCARB1, SCARB2, SCARNA16, SCARNA17, SCARNA2, SCAT2, SCAT8, SCFD1, SCLY, SCMH1, SCN4B, SCN7A, SCN8A, SCNN1A, SCO1, SCO2, SCOC, SCRN2, SCYL3, SDAD1, SDAD1P1, SDC2, SDCBP, SDCCAG8,
SDE2, SDF2, SDF2L1, SDHA, SDHAF1, SDHAF3, SDHAP2, SDHC, SDHD, SEC11A, SEC11C, SEC13, SEC14L1, SEC14L5, SEC1P, SEC22B, SEC22C, SEC23B, SEC23IP, SEC24A, SEC24C, SEC24D, SEC31A, SEC61A1, SEC61B,
SEC62, SEC63, SECISBP2, SECISBP2L, SEH1L, SEL1L2, SELENOH, SELENOS, SELENOT, SELENOW, SEMA3A, SEMA3B, SEMA3D, SEMA3F-AS1, SEMA4A, SEMA4B, SEMA4F, SEMA5A, SEMA6D, SENP1, SENP7, SEPTIN1, SEPTIN10, SEPTIN11, SEPTIN2,
SEPTIN4-AS1, SEPTIN7, SEPTIN7-DT, SEPTIN7P1, SEPTIN7P13, SEPTIN7P2, SEPTIN9, SERBP1, SERF2, SERGEF, SERINC1, SERINC2, SERINC3, SERINC5, SERP1, SERPINB1, SERPINB5, SERPINB7, SERPINB9, SERPINE1, SERPINF1, SERPINH1, SERTAD1, SERTAD2, SERTAD3,
SERTAD3-AS1, SESN1, SESN2, SET, SETD1A, SETD1B, SETD5, SETDB1, SETX, SF1, SF3A2, SF3A3, SF3B1, SF3B3, SF3B4, SF3B5, SF3B6, SFI1, SFN, SFPQ, SFR1, SFSWAP, SFT2D2, SFTA1P, SFXN2,
SFXN4, SFXN5, SGCE, SGCZ, SGF29, SGIP1, SGO2, SGPP1, SGSM1, SGTA, SGTB, SH2B1, SH2B3, SH2D2A, SH2D3C, SH2D4A, SH2D5, SH2D6, SH3BGRL, SH3BGRL2, SH3BGRL3, SH3BP4, SH3BP5L, SH3D19, SH3RF2,
SH3TC2-DT, SH3YL1, SHANK2, SHBG, SHC1, SHC4, SHD, SHF, SHH, SHISA5, SHKBP1, SHLD3, SHMT1, SHPK, SHPRH, SHROOM2, SHTN1, SIAH1, SIDT2, SIK2, SIK3, SIL1, SIM2, SIN3A, SINHCAF,
SIPA1L1, SIPA1L1-AS1, SIPA1L3, SIRAL1, SIRAL2, SIRT1, SIRT2, SIRT3, SIRT4, SIRT5, SIRT6, SIVA1, SIX5, SKA1, SKA2, SKA3, SKAP2, SKIC2, SKIC8, SKIDA1, SKIL, SKP2, SLAIN1, SLAIN2, SLBP,
SLC10A3, SLC10A7, SLC11A2, SLC12A2, SLC12A2-DT, SLC12A4, SLC12A6, SLC12A8, SLC12A9, SLC15A4, SLC16A1, SLC16A13, SLC16A2, SLC16A4, SLC18B1, SLC19A1, SLC19A2, SLC1A3, SLC1A5, SLC20A1, SLC20A2, SLC22A4, SLC22A5, SLC24A1, SLC25A11,
SLC25A12, SLC25A13, SLC25A14, SLC25A17, SLC25A21, SLC25A23, SLC25A25, SLC25A26, SLC25A28, SLC25A3, SLC25A32, SLC25A33, SLC25A35, SLC25A36, SLC25A37, SLC25A38, SLC25A39, SLC25A40, SLC25A42, SLC25A44, SLC25A45, SLC25A48, SLC25A6, SLC26A11, SLC27A5,
SLC28A2-AS1, SLC2A1, SLC2A1-DT, SLC2A11, SLC2A3, SLC2A4, SLC2A8, SLC30A5, SLC30A6, SLC30A6-DT, SLC30A7, SLC31A1, SLC33A1, SLC33A2, SLC35A3, SLC35A4, SLC35A5, SLC35B1, SLC35B3, SLC35D1, SLC35E4, SLC35H1, SLC36A4, SLC38A2, SLC38A4-AS1,
SLC38A5, SLC38A9, SLC39A1, SLC39A11, SLC39A14, SLC39A3, SLC39A7, SLC39A8, SLC39A9, SLC3A2, SLC41A1, SLC43A2, SLC44A1, SLC44A3, SLC49A4, SLC4A1AP, SLC4A7, SLC4A8, SLC4A8-AS1, SLC50A1, SLC5A6, SLC60A2, SLC60A2-DT, SLC61A1, SLC6A6,
SLC71A2, SLC7A11, SLC7A7, SLC7A8, SLC9A1, SLC9A6, SLC9B1, SLF1, SLF2, SLFN11, SLFN12, SLFN5, SLMAP, SLPI, SLTM, SLX4IP, SLX9, SMAD3, SMAD3-AS1, SMAD6, SMAD7, SMAGP, SMAP1, SMAP2, SMARCA2,
SMARCA4, SMARCA5, SMARCAD1, SMARCAD1-DT, SMARCAL1, SMARCC1, SMARCD2, SMARCE1, SMC1A, SMC1B, SMC2, SMC3, SMC4, SMC5, SMCHD1, SMCR8, SMG1, SMG1P3, SMG5, SMG6, SMG7, SMG7-AS1, SMG8, SMIM10, SMIM10L2B,
SMIM12, SMIM14, SMIM14-DT, SMIM20, SMIM36, SMIM7, SMNDC1, SMPD1, SMPD4, SMPD4BP, SMPDL3A, SMTN, SMUG1, SMURF1, SMURF2, SNAI3-AS1, SNAP23, SNAP29, SNAPC2, SNF8, SNHG1, SNHG10, SNHG11, SNHG12, SNHG15,
SNHG16, SNHG17, SNHG20, SNHG25, SNHG29, SNHG3, SNHG32, SNHG5, SNHG8, SNIP1, SNORA1, SNORA16A, SNORA21, SNORA24, SNORA31B, SNORA4, SNORA48, SNORA50C, SNORA63, SNORA63B, SNORA71D, SNORA73B, SNORA8, SNORA81, SNORA9,
SNORD104, SNORD118, SNORD12C, SNORD13, SNORD15A, SNORD17, SNORD2, SNORD24, SNORD25, SNORD26, SNORD27, SNORD48, SNORD54, SNORD58B, SNORD6, SNORD60, SNORD84, SNORD95, SNORD96A, SNRNP200, SNRNP25, SNRNP27, SNRNP35, SNRNP40, SNRNP48,
SNRNP70, SNRPA, SNRPA1, SNRPA1-DT, SNRPB, SNRPC, SNRPD1, SNRPD2, SNRPE, SNRPF, SNRPF-DT, SNRPG, SNTA1, SNU13, SNUPN, SNX1, SNX15, SNX17, SNX19, SNX25, SNX27, SNX29P2, SNX4, SNX5, SNX7,
SNX8, SNX9, SOCS1, SOCS2, SOCS2-AS1, SOCS3, SOCS4, SOD1, SOD2, SON, SORBS3, SORT1, SOS1, SOS2, SOWAHC, SOWAHD, SOX14, SOX15, SOX5-AS1, SOX6, SOX9, SOX9-AS1, SP110, SP140L, SP2,
SP4, SP7, SPACA6, SPACA9, SPAG1, SPAG16, SPAG5, SPAG9, SPARC, SPAST, SPATA12, SPATA2, SPATA24, SPATA2L, SPATA32, SPATA33, SPATA41, SPATS2, SPATS2L, SPC24, SPC25, SPCS1, SPCS2, SPDL1, SPECC1,
SPECC1L, SPECC1L-ADORA2A, SPEF2, SPEG, SPEN, SPG11, SPG21, SPIDR, SPIN1, SPIN3, SPINK4, SPINT1, SPINT1-AS1, SPINT2, SPNS1, SPOCD1, SPOP, SPPL2A, SPPL3, SPRED1, SPRED2, SPRING1, SPRTN, SPRY1, SPRY2,
SPRYD3, SPSB3, SPTAN1, SPTY2D1, SQLE, SQOR, SRBD1, SRCAP, SRCIN1, SRD5A1, SREBF1, SREBF2, SREK1, SRF, SRFBP1, SRI, SRP14, SRP14-DT, SRP19, SRP54, SRP68, SRP72, SRPK1, SRPRA, SRPX2,
SRRM1, SRRM2, SRRM2-AS1, SRRM5, SRRT, SRSF1, SRSF10, SRSF11, SRSF2, SRSF3, SRSF4, SRSF5, SRSF7, SRSF9, SS18, SSBP1, SSBP2, SSBP3, SSC5D, SSH1, SSNA1, SSR1, SSR3, SSRP1, SSX2IP,
ST3GAL1, ST3GAL2, ST3GAL3, ST3GAL4, ST6GAL2, ST6GALNAC6, ST7-AS1, ST7-OT4, ST7L, STAB1, STAG1, STAG1-DT, STAG2, STAG3, STAG3L5P, STAM, STAM-DT, STAM2, STAMBP, STAR, STARD10, STARD13, STARD3, STARD3NL, STARD5,
STARD7, STARD9, STAT1, STAT2, STAT3, STAT4-AS1, STAT6, STAU1, STAU2, STC2, STEEP1, STIL, STIM1, STIM2, STIP1, STK10, STK11IP, STK17B, STK24, STK3, STK35, STK38, STK4, STK4-DT, STK40,
STMN1, STMN3, STOML2, STON2, STPG1, STRADA, STRIP1, STRIP2, STRN3, STRN4, STT3A, STT3A-AS1, STT3B, STUM, STX17, STX18, STX18-AS1, STX3, STX4, STX5-DT, STX7, STXBP1, STXBP4, STXBP5-AS1, STYXL1,
SUB1, SUCLG1, SUDS3, SUMF2, SUMO1, SUMO2, SUN1, SUN2, SUPT16H, SUPT3H, SUPT4H1, SUPT5H, SUPT7L, SUPV3L1, SUSD4, SUV39H2, SUZ12, SVBP, SVIP, SWI5, SWSAP1, SYAP1, SYCE2, SYF2, SYN1,
SYNC, SYNCRIP, SYNE2, SYNGR4, SYNJ1, SYNRG, SYT1, SYT10, SYTL2, SYVN1, SZRD1, TAB1, TACC1, TACC3, TACO1, TACR2, TADA2A, TADA3, TAF1, TAF10, TAF11, TAF12, TAF15, TAF1A, TAF1A-AS1,
TAF1C, TAF1D, TAF2, TAF3, TAF5, TAF6, TAF6L, TAF7, TAF8, TAFA2, TAFAZZIN, TAGAP-AS1, TAGLN, TAGLN2, TAL1, TAMALIN, TAMM41, TANC1, TAOK1, TAOK2, TAOK3, TAPBP, TAPBPL, TARDBP, TARID,
TARS1, TARS2, TARS3, TAS1R1, TAS2R1, TASOR, TASOR2, TATDN1, TATDN2, TATDN3, TAX1BP3, TBC1D14, TBC1D15, TBC1D16, TBC1D17, TBC1D19, TBC1D2, TBC1D22B, TBC1D25, TBC1D30, TBC1D31, TBC1D32, TBC1D4, TBC1D8B, TBC1D9,
TBCA, TBCC, TBCD, TBCK, TBK1, TBL1X, TBL1XR1, TBL3, TBP, TBPL1, TBX10, TBX2, TBX3, TCAF1, TCAM1P, TCEA1, TCEANC, TCEANC2, TCERG1, TCF12, TCF19, TCF25, TCF3, TCF4, TCF7L1,
TCF7L2, TCHP, TCOF1, TCP1, TCP11L1, TCP11L2, TCTA, TCTN1, TCTN3, TDG, TDP1, TDP2, TEAD2, TEC, TECPR1, TEDC1, TEDC2, TEF, TEKT3, TENM3, TENM4, TENM4-AS1, TENT2, TENT5C, TENT5C-DT,
TEPSIN, TERF1, TESK2, TESMIN, TEX14, TEX2, TEX22, TEX26-AS2, TEX28, TEX38, TEX41, TFAM, TFAP4, TFB1M, TFB2M, TFDP1, TFDP2, TFE3, TFG, TFIP11, TFIP11-DT, TFPI2, TFPT, TFR2, TFRC,
TGFA, TGFB3, TGFBI, TGFBR2, TGFBR3, TGFBRAP1, TGIF1, TGIF2, TGILR, TGOLN2, TGS1, THADA, THAP1, THAP10, THAP12, THAP2, THAP4, THAP5, THAP8, THAP9, THAP9-AS1, THBS1, THBS3, THBS4, THEM6,
THG1L, THNSL1, THOC5, THOC6, THRAP3, THSD4, THTPA, THUMPD1, THUMPD3-AS1, THY1, TICRR, TIGD1, TIGD2, TIGD4, TIGD5, TIGD6, TIMELESS, TIMM10, TIMM13, TIMM17A, TIMM17B, TIMM21, TIMM8A, TIMM8B, TIMMDC1,
TIMP1, TIPARP, TIPE1, TIPIN, TIPRL, TJAP1, TJP2, TJP3, TK1, TK2, TKTL1, TLCD1, TLCD2, TLCD3B, TLDC2, TLE1, TLE1-DT, TLE3, TLE4, TLK2, TLN1, TLN2, TLR1, TLR6, TM2D1,
TM2D3, TM4SF19-AS1, TM7SF2, TM9SF2, TM9SF4, TMA7, TMBIM6, TMC1, TMC4, TMC6, TMCO1, TMCO4, TMED1, TMED2, TMED4, TMED5, TMEM101, TMEM102, TMEM106A, TMEM106B, TMEM107, TMEM109, TMEM11, TMEM11-DT, TMEM116,
TMEM123, TMEM123-DT, TMEM126A, TMEM126B, TMEM128, TMEM129, TMEM131, TMEM131L, TMEM135, TMEM138, TMEM141, TMEM143, TMEM144, TMEM14A, TMEM14B, TMEM14B-DT, TMEM160, TMEM170A, TMEM18, TMEM18-DT, TMEM183A, TMEM184A, TMEM184C, TMEM185B, TMEM187,
TMEM198, TMEM198B, TMEM200B, TMEM205, TMEM209, TMEM217, TMEM219, TMEM222, TMEM223, TMEM230, TMEM238, TMEM242, TMEM245, TMEM248, TMEM250, TMEM256, TMEM258, TMEM259, TMEM260, TMEM38A, TMEM39A, TMEM39B, TMEM41A, TMEM41B, TMEM44,
TMEM45A, TMEM50A, TMEM52, TMEM53, TMEM59, TMEM60, TMEM62, TMEM63B, TMEM65, TMEM67, TMEM68, TMEM69, TMEM70, TMEM79, TMEM80, TMEM87A, TMEM87B, TMEM97, TMF1, TMIGD1, TMOD1, TMOD3, TMPO, TMPO-AS1, TMPOP2,
TMPPE, TMTC3, TMUB2, TMX1, TMX3, TMX4, TNFAIP6, TNFAIP8, TNFRSF10B, TNFRSF1A, TNFRSF21, TNIK, TNIP1, TNPO1, TNPO2, TNPO3, TNRC18, TNRC6A, TNRC6B, TNRC6C, TNS1, TNS3, TOB1, TOB1-AS1, TOE1,
TOGARAM1, TOLLIP, TOM1, TOM1L2, TOMM20, TOMM34, TOMM40, TOMM5, TONSL, TOP1, TOP2A, TOP3A, TOPBP1, TOR1A, TOR4A, TOX4, TP53, TP53I13, TPBG, TPCN1, TPD52L2, TPGS1, TPGS2, TPI1P2, TPK1,
TPM1, TPM2, TPM3, TPM4, TPP1, TPP2, TPPP3, TPRA1, TPRG1L, TPST2, TPT1, TPX2, TRA2B, TRADD, TRAF2, TRAF3IP2-AS1, TRAF4, TRAF6, TRAF7, TRAIP, TRAJ7, TRAP1, TRAPPC13, TRAPPC2L, TRAPPC3,
TRAPPC4, TRAPPC5, TRAPPC6A, TRAPPC6B, TRAPPC8, TRAPPC9, TRBV12-2, TRDMT1, TRERF1, TREX1, TRIB1, TRIM13, TRIM23, TRIM24, TRIM25, TRIM27, TRIM28, TRIM35, TRIM37, TRIM44, TRIM45, TRIM46, TRIM47, TRIM56, TRIM59,
TRIM59-IFT80, TRIM6, TRIM6-TRIM34, TRIM62, TRIM69, TRIO, TRIP10, TRIP11, TRIP12, TRIP4, TRIP6, TRIQK, TRIR, TRMO, TRMT1, TRMT10C, TRMT13, TRMT2A, TRMT44, TRMT6, TRMT61B, TRNAU1AP, TROAP, TRPC4AP, TRPV2,
TRUB2, TSACC, TSC1, TSC22D1, TSC22D1-AS1, TSC22D2, TSC22D4, TSEN34, TSEN54, TSGA10, TSHZ3, TSKU, TSKU-AS1, TSLIG1, TSLIG2, TSLIG3C, TSN, TSNAXIP1, TSPAN1, TSPAN10, TSPAN19, TSPAN3, TSPAN31, TSPAN4, TSPAN5,
TSPYL2, TSPYL4, TSSC4, TSSK3, TSTD2, TTBK2, TTC1, TTC12, TTC12-DT, TTC13, TTC17, TTC21B, TTC22, TTC23, TTC23L, TTC27, TTC28, TTC3, TTC31, TTC32, TTC33, TTC41P, TTC5, TTC7A, TTC9C,
TTF1, TTI1, TTI2, TTK, TTLL7, TUBA1A, TUBA1B, TUBA1C, TUBA4A, TUBB, TUBB2B, TUBB3, TUBB4B, TUBG2, TUBGCP3, TUBGCP5, TUFM, TULP3, TUSC1, TUT1, TUT4, TXLNA, TXLNB, TXN, TXNDC11,
TXNDC12, TXNDC15, TXNDC16, TXNDC17, TXNDC9, TXNIP, TXNL1, TXNL4A, TXNL4B, TXNRD1, TXNRD1-AS1, TXNRD2, TYMS, TYSND1, TYW1, TYW5, TZMP1, U2AF1L4, U2AF2, U2SURP, U2SURP-AS1, U47924.2, UACA, UBA1, UBA2,
UBA52, UBA6, UBA6-DT, UBALD2, UBAP1, UBAP2, UBAP2L, UBC, UBE2B, UBE2C, UBE2D2, UBE2D3, UBE2H, UBE2J2, UBE2L3, UBE2M, UBE2N, UBE2Q1, UBE2Q2, UBE2R2, UBE2S, UBE2T, UBE2V1, UBE2W, UBE2Z,
UBE3A, UBE3C, UBE4B, UBIAD1, UBL5, UBL7, UBL7-DT, UBLCP1, UBP1, UBQLN1, UBQLN1-AS1, UBQLN2, UBR1, UBR4, UBR5, UBR7, UBTF, UBXN2A, UBXN2B, UBXN6, UCHL3, UCK2, UFC1, UFD1, UFD1-AS1,
UFSP2, UGCG, UGGT1, UGGT2, UGP2, UGT2B7, UGT8, UHRF1, UHRF2, UIMC1, ULBP2, ULBP3, ULK3, ULK4, UMAD1, UMPS, UNC13B, UNC45A, UNC5B, UNC93B1, UNG, UNK, UNKL, UPF2, UPF3B,
UPP1, UQCC2, UQCC5, UQCC6, UQCR10, UQCR11, UQCRC2, UQCRH, UQCRQ, URB1, UROS, USE1, USF1, USF3, USO1, USP1, USP11, USP13, USP14, USP16, USP19, USP2, USP2-AS1, USP20, USP21,
USP22, USP3, USP3-AS1, USP30, USP32, USP34, USP35, USP36, USP37, USP39, USP42, USP43, USP49, USP5, USP53, USP54, USP8, USP9X, USPL1, UST, UTP11, UTP18, UTP20, UTP23, UTP25,
UTP3, UTP4, UTS2B, UVRAG, UVSSA, UXS1, VAMP1, VAMP3, VAMP4, VAPA, VARS2, VASN, VASP, Vault-3, VAV2, VCL, VCP, VCPKMT, VDAC1, VDAC2, VDAC3, VEGFA, VEZF1, VHL, VIM,
VIM-AS1, VIPAS39, VIRMA, VIRMA-DT, VKORC1L1, VMA12, VMA22, VMAC, VMP1, VNN3P, VOPP1, VPS11, VPS13A, VPS13A-AS1, VPS13B, VPS13B-DT, VPS13D, VPS26B, VPS26C, VPS29, VPS33A, VPS35L, VPS37A, VPS37B, VPS41,
VPS45, VPS4B, VPS50, VPS51, VPS72, VPS9D1, VRK1, VRK2, VTA1, VTI1A, VTRNA1-1, VTRNA1-2, VTRNA1-3, VTRNA2-1, VWA7, VWA8, VWA8-AS1, VXN, WARS1, WARS2, WARS2-AS1, WASF1, WASF2, WASHC3, WASHC4,
WBP2, WDCP, WDFY1, WDFY2, WDFY3, WDFY3-AS2, WDHD1, WDPCP, WDR1, WDR11, WDR11-DT, WDR12, WDR13, WDR19, WDR20, WDR25, WDR36, WDR37, WDR4, WDR43, WDR44, WDR45B, WDR48, WDR5, WDR53,
WDR5B, WDR5B-DT, WDR6, WDR62, WDR7, WDR70, WDR73, WDR74, WDR76, WDR77, WDR82, WDR89, WDR90, WDR91, WDR93, WDTC1, WEE1, WEE2-AS1, WFDC21P, WFDC3, WHR1, WHSC1L2P, WNK1, WNK4, WNT5B,
WRAP53, WRAP73, WRNIP1, WSB2, WTAP, WWC1, WWC2, WWTR1, WWTR1-AS1, XAB2, XDH, XIAP, XIRP2, XIST, XKR9, XNDC1N, XPC, XPNPEP1, XPO1, XPO6, XPOTP1, XRCC1, XRCC2, XRCC3, XRCC5,
XRN1, XRRA1, XXYLT1, XYLB, YAE1, YAP1, YARS1, YBX1, YBX2, YBX3, YDJC, YIF1A, YIPF3, YIPF4, YIPF5, YIPF6, YJU2, YJU2B, YME1L1, YPEL2, YPEL3, YPEL3-DT, YPEL5, YTHDC1, YTHDC2,
YTHDF2, YWHAB, YWHAG, YWHAH, YWHAQ, YWHAZ, YY1AP1, Y_RNA, Z82244.2, Z93241.1, Z98884.1, Z99572.1, Z99774.1, ZAR1L, ZBED3, ZBED3-AS1, ZBED6, ZBED8, ZBED8L, ZBTB1, ZBTB10, ZBTB12, ZBTB17, ZBTB18, ZBTB20,
ZBTB21, ZBTB22, ZBTB25, ZBTB3, ZBTB35, ZBTB37, ZBTB38, ZBTB4, ZBTB40, ZBTB44, ZBTB45, ZBTB48, ZBTB5, ZBTB6, ZBTB7B, ZBTB7C, ZBTB9, ZC2HC1A, ZC3H10, ZC3H11A, ZC3H13, ZC3H15, ZC3H18, ZC3H4, ZC3H7A,
ZC3H8, ZCCHC17, ZCCHC2, ZCCHC24, ZCCHC7, ZCCHC8, ZCWPW1, ZCWPW2, ZDHHC12, ZDHHC16, ZDHHC4, ZDHHC6, ZDHHC7, ZEB2, ZEB2-AS1, ZFAND1, ZFAND2A, ZFAND2A-DT, ZFAND2B, ZFAND3, ZFAND3-DT, ZFAND5, ZFAND6, ZFAS1, ZFAT,
ZFC3H1, ZFHX2, ZFHX3-AS1, ZFP1, ZFP36L1, ZFP36L2, ZFP37, ZFP62, ZFP69B, ZFP91, ZFPL1, ZFTRAF1, ZFX-AS1, ZFYVE1, ZFYVE16, ZFYVE19, ZFYVE21, ZGRF1, ZHX3, ZIK1, ZKSCAN5, ZMAT1, ZMAT2, ZMAT5, ZMIZ2,
ZMYM1, ZMYM2, ZMYM4, ZMYND11, ZMYND19, ZNF10, ZNF101, ZNF107, ZNF12, ZNF133, ZNF141, ZNF142, ZNF148, ZNF160, ZNF174, ZNF175, ZNF18, ZNF184, ZNF189, ZNF19, ZNF202, ZNF213, ZNF213-AS1, ZNF214, ZNF217,
ZNF219, ZNF22-AS1, ZNF221, ZNF225, ZNF227, ZNF23, ZNF232-AS1, ZNF24, ZNF250, ZNF256, ZNF260, ZNF263, ZNF266, ZNF271P, ZNF276, ZNF276-AS1, ZNF277, ZNF280D, ZNF282, ZNF292, ZNF3, ZNF317, ZNF326, ZNF335, ZNF337-AS1,
ZNF33A, ZNF341-AS1, ZNF343, ZNF346, ZNF350, ZNF354B, ZNF367, ZNF384, ZNF385D-AS2, ZNF391, ZNF394, ZNF396, ZNF407, ZNF407-AS1, ZNF416, ZNF417, ZNF418, ZNF420, ZNF429, ZNF43, ZNF432, ZNF438, ZNF440, ZNF441, ZNF443,
ZNF444, ZNF449, ZNF451, ZNF460, ZNF460-AS1, ZNF471, ZNF473-AS1, ZNF474, ZNF475, ZNF48, ZNF484, ZNF488, ZNF500, ZNF501, ZNF502, ZNF503, ZNF503-AS2, ZNF510, ZNF513, ZNF524, ZNF532, ZNF543, ZNF546, ZNF554, ZNF555,
ZNF557, ZNF561, ZNF561-AS1, ZNF562, ZNF564, ZNF56P, ZNF57, ZNF572, ZNF575, ZNF576, ZNF577, ZNF579, ZNF580, ZNF581, ZNF584, ZNF585A, ZNF585B, ZNF589, ZNF593, ZNF594, ZNF594-DT, ZNF598, ZNF599, ZNF608, ZNF609,
ZNF610, ZNF611, ZNF613, ZNF614, ZNF615, ZNF616, ZNF623, ZNF627, ZNF628, ZNF638, ZNF639, ZNF644, ZNF646, ZNF649, ZNF649-AS1, ZNF653, ZNF668, ZNF669, ZNF680, ZNF684, ZNF687, ZNF687-AS1, ZNF688, ZNF691-DT, ZNF692,
ZNF692-DT, ZNF70, ZNF718, ZNF721, ZNF736, ZNF740, ZNF749, ZNF76, ZNF766, ZNF770, ZNF771, ZNF774, ZNF775, ZNF782, ZNF783, ZNF784, ZNF785, ZNF787, ZNF8, ZNF8-DT, ZNF8-ERVK3-1, ZNF808, ZNF821, ZNF827, ZNF836,
ZNF837, ZNF843, ZNF844, ZNF860, ZNF879, ZNF891, ZNF892, ZNF92, ZNFX1, ZNHIT3, ZNRD2, ZNRF1, ZNRF2, ZNRF3, ZP1, ZRANB3, ZSCAN21, ZSCAN23, ZSCAN25, ZSCAN30, ZSCAN31, ZSCAN32, ZSCAN5A, ZSCAN5A-AS1, ZSCAN9,
ZSWIM1, ZSWIM3, ZSWIM4, ZSWIM6, ZSWIM9, ZYX, ZZEF1, ZZZ3
